GO term: interleukin-10-mediated signaling pathway
Species: Gallus gallus
Database: Gene Ontology annotations
Description: The series of molecular signals initiated by interleukin-10 binding to its receptor on the surface of a target cell, and ending with the regulation of a downstream cellular process, e.g. transcription.
Identifier: GO:0140105
Synonyms: IL-10-mediated signaling pathway; interleukin-10-mediated signalling pathway
Parent terms: is a cytokine-mediated signaling pathway
Aspect: biological process
Evidence codes: IBA biological aspect of ancestor; IEA electronic annotation

Genes annotated directly (1):
- IL10 (interleukin 10): involved in, IBA; IEA

Genes annotated directly: involved in, IEA (4):
IL10RB JAK1 STAT3 TYK2
